# TG(20:0/18:0/20:3n6)

Organism: Homo sapiens
Source: Harmonizome dataset HMDB Metabolites of Enzymes
Set type: metabolite
Association: protein-metabolite associations by manual literature curation
Measurement: association by literature curation

Genes (34):
APOA1 APOA4 APOA5 APOB APOC3 APOE CD36 CEL CES1 CETP CPT1A CPT1B CPT2 DGAT1 DGAT2 LIPA LIPC LIPE LIPF LIPG LPL MGLL MOGAT1 MOGAT2 MOGAT3
MTTP P4HB PLB1 PNLIP PNLIPRP1 PNLIPRP2 PNPLA3 PNPLA4 SLC27A1

Link: http://www.hmdb.ca/metabolites/HMDB45569
